Organism: Homo sapiens
Source: Enrichr library Virus-Host PPI P-HIPSTer 2020
Set type: human proteins that interact, or are predicted to interact, with a virus or viral protein
Resource: http://phipster.org/

Genes (21):
- APP (amyloid beta precursor protein)
- ATM (ATM serine/threonine kinase)
- EP300 (EP300 lysine acetyltransferase)
- GRB2 (growth factor receptor bound protein 2)
- GSK3B (glycogen synthase kinase 3 beta)
- HSPA4 (heat shock protein family A (Hsp70) member 4)
- ISG15 (ISG15 ubiquitin like modifier)
- ITGA4 (integrin subunit alpha 4)
- RAD23B (RAD23 nucleotide excision repair protein B)
- SFN (stratifin)
- SRC (SRC proto-oncogene, non-receptor tyrosine kinase)
- STAT1 (signal transducer and activator of transcription 1)
- STAT3 (signal transducer and activator of transcription 3)
- TRIM28 (tripartite motif containing 28)
- UPF1 (UPF1 RNA helicase and ATPase)
- YWHAB (tyrosine 3-monooxygenase/tryptophan 5-monooxygenase activation protein beta)
- YWHAE (tyrosine 3-monooxygenase/tryptophan 5-monooxygenase activation protein epsilon)
- YWHAG (tyrosine 3-monooxygenase/tryptophan 5-monooxygenase activation protein gamma)
- YWHAH (tyrosine 3-monooxygenase/tryptophan 5-monooxygenase activation protein eta)
- YWHAQ (tyrosine 3-monooxygenase/tryptophan 5-monooxygenase activation protein theta)
- YWHAZ (tyrosine 3-monooxygenase/tryptophan 5-monooxygenase activation protein zeta)

Gene list: Reston ebolavirus polymerase complex protein (gene: VP35)
